vesicle
Homo sapiens, Harmonizome dataset COMPARTMENTS Curated Protein Localization Evidence Scores

Any small, fluid-filled, spherical organelle enclosed by membrane or protein. (Gene Ontology, GO_0031982)

Set type: cellular component
Association: protein-cellular component associations by integrating evidence from manual literature curation
Measurement: association by literature curation

Genes (3463):
SPPL3 ITGA4 ITGAV ITGAM IGF2R ART3 UPK2 CFH CFI CFD CFB PRKAR2A PRKAR2B ITGA2B CALM2 CALM3 SPG21 CALM1 CHMP5 ALPL VMO1 NPC2 DAG1 GGA2 PSMB2
MB SLC18A2 SLC18A1 SLC17A5 ITCH CHMP4B SYT1 SYT4 SYT7 IGKV1-17 SYP SMPD1 ENO1 ENO3 VGF LRRN4 DNPH1 PPT1 ADAM10 ADAM15 PCSK2 PCSK1 FAM151A PGLS DYNC1I1
VPS28 DYNC1I2 TMC5 LAMB1 LAMB2 ADSS2 CPN2 KRT31 KRT32 KRT35 KRT37 KRT36 TIMP1 CLINT1 C4B AHRR MACROH2A2 OPTN BHMT FTL PLA2G2A CYFIP1 CYFIP2 REG1A REG1B
IGKV2-30 SERPINB9 SERPINB8 SERPINB1 SERPINB3 SERPINB6 HFE GPR143 RIN3 RIPK2 GLIPR2 ACTN2 ACTN1 ACTN4 EZR RAB6B GDI2 KLHL12 QPCT GPHRB GPHRA LGMN ACTR3B KRT33B APEH
TUBA1C STOM PBLD ORM1 ORM2 GCHFR CALY RAB27A RAB27B DCXR SPAST PAM FLRT2 AKR7A2 AKR7A3 CAB39 DEFA1B BLOC1S6 OCA2 YBX1 AP1S1 UBA52 NID2 NID1 IGLL5
HSPD1 ATP10B WWP2 WWP1 TPI1 PRTN3 CTSH CTSL CTSA CTSB CTSC CTSD CTSF CTSG CTSZ UBA1 GNS TMEM33 LYZ LYN CRHBP USP6NL USP14 RETN VWF
SI DEFA3 DEFA1 GSTA5 GSTA1 GSTA2 GSTA3 PROS1 GDPD3 BASP1 YWHAQ YWHAH YWHAB YWHAG YWHAE PLD3 GRIA4 PPIC PPIB PPIA PIP TF IGKV3-11 ZFYVE21 DCTN2
BROX MXRA8 ITGB1 ITGB3 ITGB2 ITGB5 RAN FGG FGA FGB CEL ABCB1 ABCB4 HERC3 LRP2 C8A C8B C8G PTPN23 SERPINI1 SERPINI2 TOM1L2 LRRC15 PEF1 PRPH
MUC4 CRISPLD2 CRISPLD1 KLK2 KLK3 KLK5 KLK7 COPS4 COPS5 FAM168B UGDH GALNS ENO2 GLO1 COL1A2 CEMIP LACRT COL6A1 COL6A2 KLK11 EMILIN1 P2RX4 DENND1A DST CAPZA2
CAPZA1 CPVL PCDH12 VPS53 CHI3L1 SEC14L3 SEC14L2 KRT6C KRT6A COMP COMT LTA4H AKR1B1 DSC2 DSC1 SOD2 SOD3 SOD1 VWA1 ISLR SERPINA3 SERPINA4 SERPINA5 SERPINA6 PPIAL4A
MUC16 HCK DAB2 RAB5C RAB5B OSCAR FCHO2 TMBIM1 GLG1 ENTPD2 PROCR STAMBP SMR3B SNX33 RNASET2 ALDH3B1 PEBP1 PEBP4 CD248 APOC3 PGK2 PGK1 CDH11 CDH13 CDH15
CREG1 CDH16 PCMT1 CPA3 NPHS2 TMED7 TMED2 BAIAP2L2 BAIAP2L1 TMED9 HNRNPK FASN HNRNPM CD55 CD59 H4C3 H4C2 H4C1 H4C6 H4C5 H4C4 H4C12 H4C11 H4C9 H4C8
H4C13 OTUB1 HSPG2 SLC6A14 HPX HPN FBP1 DVL2 EEF1G ADAM9 OLFML3 IGFALS SEBOX TBC1D10A IGHG4 IGHG1 IGHG2 IGHG3 BPIFB2 ACO1 WFDC2 TMEM67 PHETA2 PHETA1 ITM2B
VPS25 PHGDH F12 LCN2 KIAA0319L CDHR2 CDHR5 RAB22A GLOD4 GCH1 QDPR HSPA1B HSPA1A CLTCL1 CRTAC1 CXCR4 PRSS8 MAT2B KNL1 AQP2 ACTC1 FTH1 S100A11 CACNA2D1 TNXB
GSTT2B KRT38 ZNRF2 FLNA PLBD2 TUBB CST6 GP5 GP6 GP2 MAN1A1 ATIC MAN2A1 SLURP1 SYN3 COL18A1 PTTG1IP PLAU PLAA B2M PSAP PHLDA1 RBMXL1 PNP IGFBP2
IGFBP7 CLIC1 AP2A1 PPIAL4C OCRL ARHGAP21 IGLV1-51 PLSCR1 SLA2 PRKACA PRKACB GNA14 GNA13 GNA11 MFGE8 SEMG1 SEMG2 TMEM132A ACRV1 ATP6V0A1 ATP5F1A NANS BDH2 SPG11 KRT3
KRT2 KRT1 KRT7 KRT9 KRT8 SPTBN4 CHMP2B CHMP2A H2AZ2 H2AX MACROH2A1 H2AZ1 PEDS1-UBE2V1 H2AJ BAIAP2 GP1BA GLB1 EDIL3 UBE2D2 UBE2D3 APOD APOE APOB APOH LGALS3BP
HP ECE2 CAV2 AXL CAV1 PMP2 TTYH3 DES ACE ATP5F1B NHERF2 NHERF1 CPM CPE CPQ KRT13 KRT10 PLA2G4A ALDH1L2 ALDH1L1 GNG7 GNG4 SERPIND1 OMD HIP1
B4GALT1 SULT2B1 PPP2R1B HSPB1 CSPG4 CSPG5 PEDS1 SCGB1A1 ALAD RAB39B ELANE PDCD10 IGKC ACLY VAPA ARL15 DMTN ACTR1B ACTR1A CD177 DMBT1 PDGFRB QSOX1 AGRN CANX
PTPA PTGDS C1RL MME ALOX15B SLC24A5 ENDOD1 GPER1 ERP29 ARHGEF2 ADIRF RHBG AHCY EPX RAB8B RAB8A SCPEP1 NME2P1 CMPK1 ADGRF5 PIK3C2A ACTR3C AP1S2 AP1S3 POTEJ
POTEI POTEF SFN ACTB MGAT1 MGAT5 MMP9 MMP7 SHMT1 WARS1 SLC5A5 MAN2B2 MAN2B1 FSTL1 UBB UBC AKR1A1 H2AC25 HSP90AB2P VCAM1 MLC1 APRT AQP1 LCP1 SMAGP
PKM NAPRT LAMP3 LAMP2 LAMP1 ASAH1 CETP BCAS1 PABPC1L CD81 CD86 RTN4RL1 RTN4RL2 TICAM2 FES SEC31B SEC31A SYTL1 SYTL2 VOPP1 TKT CIB1 ATP6V0D1 ARRB2 ARRB1
GPNMB PSMA2 PSMA1 PSMA7 PSMA8 SLC34A2 MEGF8 GSTP1 CAPZB GSTO1 TTC38 TGM2 TGM4 RALB RALA SGSH CNST VPS37D VPS37C VPS37B GUCA2B COL12A1 CBR1 ANXA1 ANXA3
ANXA2 ANXA5 ANXA4 ANXA7 ANXA6 PYGB PYGL PYGM PGM1 PGM2 SHBG VPS36 NEDD4L THY1 ANGPTL6 ANGPTL2 MMP14 GPRC5A GPRC5C AHSG PFN1 IL33 AZU1 GATM GNB4
GNB1 GNB3 GNB2 IGKV2-28 IL18BP RPE RP2 SERPINC1 CLN5 CLN3 DTNBP1 FLNB SIAE PXDN NPEPPS RAB7A EFEMP1 EFEMP2 TXN ANPEP GGH PGAP6 PRCP DDAH1 DDAH2
GALNT7 KIF12 NAGLU SELENBP1 COPB1 COPB2 SNX17 SNX18 ICAM1 CTDSP1 NUMB SPINT1 APOA1 SPARC DBI DBH PRG2 PRDX6 PRDX5 PRDX2 PRDX1 AP3S1 MMRN2 CSTB CD38
UEVLD SORD FCGR3A FCGR3B ALDH1A1 ALDH1A3 RBP3 RBP4 CHTF8 GPRC5B FAT4 RHOJ RHOG NCS1 ESD NPR3 NRSN1 GRM4 HRG IGHA2 IGHA1 TLN1 PROM2 RNASE1 RNASE2
ECPAS NKD2 DGKD TXNDC17 CNDP2 BLOC1S5 VEGFA BLOC1S3 FLOT1 FLOT2 PLA2G15 FOLH1 APPBP2 COTL1 EPHB4 LYPLA1 SPAG9 GAD1 GOPC STEAP2 STEAP4 ABCA3 SPON2 SCN8A IGLC1
IGLC3 ITIH1 ITIH3 ITIH2 ITIH4 GMPPA TPP1 MYL6 PALS1 SPACA7 SPACA3 GSTT2 LDHC CAND1 ASS1 SPX SPR SPPL2A SPPL2B GRN AFTPH ATP1A3 ATP1A2 ATP1A1 TMC4
UBE2NL DENND4C RAC2 RAC3 RAC1 VCL VCP CLCN3 MYO1D MYO1C LGALS3 LGALS1 JCHAIN SLC39A12 RASSF9 CAP1 CAPS CAPG MPO MPI ADH5 IL6ST HSP90B1 PPP1R7 ACAT1
ACAT2 BHMT2 B3GNT1 B3GNT8 FN1 KRT75 KRT74 KRT77 KRT76 KRT71 KRT73 KRT72 KRT79 NT5C NT5E GNAQ GNAS GNAL AGFG1 TREML1 SLC44A2 SLC44A4 C1R HBB HBZ
ACTR3 ACTR2 IDUA NAPB NAPA COL15A1 S100A9 S100A8 GNG12 SEC24D SEC24C PMEL COPZ1 COPZ2 LUM STX3 STX4 STX6 BRCA2 TFRC COPG2 SMS SMO RTN4R F2
MON2 F9 CHL1 ACT A1BG IGHM DAB2IP KLKB1 CPB2 CR1 GPD1L CD63 PSCA DNASE1 G6PD PPIAL4D SERPINF1 SERPINF2 VPS26A SREBF2 SREBF1 CUBN MINPP1 GANAB SPP1
MYL6B RAB2A RAB2B RAB20 RAB21 RAB23 RAB25 NQO2 ARRDC1 ARRDC2 YKT6 TOR1A CCT6A CANT1 GBA1 GAPDH SLC3A2 H4C16 ABHD14A PLPP1 GPI PPT2 SARS1 EPS8 SFTPD
CA4 FGFR2 FGFR3 FGFR1 AP2S1 UBE2N HDHD2 LFNG EIF6 SUSD2 PATJ C16orf89 SLC5A10 SDCBP DNASE2 MITD1 GPLD1 SLC39A2 SLC39A4 CAT ARSA ARSB HEXA CA1 HEXB
RBMX OGN FBLN2 FBLN1 FBLN5 SEMA5A VAMP3 VAMP2 TGFBI CRYL1 SEC13 CORO1B CORO1A WASF2 WASF3 YWHAZ PAPPA2 NAGA FOLH1B CARTPT SNAP23 CCT2 CCT3 CCT4 UBE2V2
MAN1B1 LBP ATP1B1 SNX6 SNX5 FABP4 FABP5 FABP3 PGAM1 AKR1C1 GABRA2 IGLV3-19 NEU1 OPRL1 SLC30A5 TUBB6 TUBB1 SH3BGRL3 OLFM4 RAB3A LRG1 MSN LILRB4 CDC42 TYRP1
FETUB EPHX2 APOA4 APOA2 LYVE1 NME1-NME2 TMEM198 IGKV2-40 HBA1 MUC5B RAP2B ALS2 LRRC57 AP1M2 AP1M1 FAM3C TUBB4B PSMC5 IFT172 MARCHF1 MARCHF2 MARCHF8 IGKV1-5 NME1 NME2
FREM2 GSTM2 GSTM3 DUSP16 FCGBP ATP8A1 UMOD AFM AZGP1 CRISP3 SCARB2 NIBAN1 NIBAN2 NOD2 DYNC1H1 VPS11 PZP DDT LAMC1 PCBD1 MDH2 MDH1 KRT28 KRT26 KRT27
KRT24 KRT25 HYAL3 HYAL2 HYAL1 UNC13D DPEP1 SERPINE1 SERPINE2 C4A TNK2 C11orf52 BKGD KPNB1 HGD BACE1 CILP RAB10 RAB13 RAB14 RAB17 RAB1A LMAN2L NAXE GAA
CPNE8 PON1 CPNE3 CPNE2 UGP2 NECTIN2 NECTIN4 IFT74 EHD4 EHD1 SNX9 PDIA6 PDIA4 PDIA3 MUC1 CRB2 TSG101 FGL2 DIPK2A SYBU PGAM4 PGAM2 FABP1 AKR1C4 EPS8L1
EPS8L2 BTD HSP90AA4P PRELP CAMP TXNDC5 SPINK5 SPINK1 AKR1C3 H2AC17 H2AC16 H2AC13 H2AC12 H2AC15 H2AC14 H2AC8 H2AC7 H2AC11 H2AC1 H2AC6 H2AC4 RHOQ CD14 ENPEP RHOF
H4C15 H4C14 FUCA1 FUCA2 SERPINA10 FIGNL1 CLU KNG1 LMAN2 ACTG1 ACTG2 SNORA29 IDH2 IDH1 RAB9A RAB9B CUTA BPGM PI15 CCDC88A ROBO4 RNH1 SLC26A2 SLC26A4 HTT
PAICS VTA1 AKR7L CDH1 CILP2 DOP1B RACGAP1 SLC5A8 IGLV3-21 SEPTIN5 TOM1L1 MPST ALDH7A1 FNBP1 NAPSA WIPI1 ATP6V1A PDE6D MVP ALB NCALD CD9 CD274 ABCC4 DNM1
DNM3 DNM2 CRYAB UPK3A LDHA LDHB CFL2 CFL1 FOLR1 COL4A2 XPNPEP1 XPNPEP2 QPRT CFHR3 H2AC18 H2AC19 SRI PIGR IGKV1-33 IGKV1-39 TALDO1 CRYZ CRYM OVGP1 DNAJC5
DNAJC3 ATP6V1B1 ATP6V1B2 ATM TAOK2 IGLV2-14 ARHGDIA HBA2 SMPDL3B SMPDL3A VPS4A VPS4B GBE1 CLTA CLTC CLTB FLG PCOLCE CPNE9 CPNE1 CPNE7 CPNE6 CPNE5 CPNE4 ZDHHC17
EEF2 RILP MTHFD1 ICA1 AP1B1 RAB4A ATP6AP2 SECTM1 RAB43 GGTLC2 NARS1 TOLLIP NAMPT IL15RA GNAI2 GGT2P GGT1 GGT6 PTPRS PTPRG PTPRD PTPRJ GGTLC3 APCS LTBP2
AMY1C MLPH DEFB1 RAB11A RAB11B LCAT RDX PARK7 GUSB CLEC3B AMBP VIM AP2M1 AGT HPR HMCN1 ARF3 ARF1 ARF6 ARF5 RAB11FIP1 RAB11FIP4 CLIP1 CD44 VMA21
GAS6 ACTA1 COL6A3 CKB ICOSLG ARHGAP1 ANXA11 LDHAL6A MAPKAP1 HSP90AB1 TRHDE GRB2 ITFG1 CXCL12 PEPD ACP1 ACP2 GLA AMPH ACP3 PRSS16 NAAA VAT1 GGACT SCYL2
SCYL1 STXBP1 STXBP3 STXBP2 RABEP1 TLR7 ADGRG1 GDF15 MYH10 MYH11 PPP2R1A PGD DMXL2 MIF RNPEP PODXL MC1R SLC9A3 A2M FAH AMY2A AMY2B PCBP2 PCBP3 PCBP1
SEMA3C TOM1 MYOC MYOF MYO6 EGF SLC12A1 SLC12A3 SLC12A2 SLC11A2 STK26 STK25 STK24 TUBB2A PSME2 MTSS1 GRHPR FURIN TAGLN2 GSS GSR GSN ATP2B3 PABPC1 PABPC3
C2CD5 PGLYRP2 PGLYRP1 VPS54 SAA4 SAA2 SAA1 ST3GAL6 C9 C3 C2 C7 C6 C5 CP PGA3 PGA4 NUCB1 ARPC3 ARPC2 LAP3 HID1 DDTL PABPC1L2B PABPC1L2A
FRK PACSIN3 H2AC21 H2AC20 FASLG ACE2 LTF PROM1 CNTN1 IQGAP1 ZG16B CST3 GSTT1 KDR MVB12A MLANA VPS33B PICALM KL TBC1D2 TBC1D7 AMOT ALDH9A1 GPM6A DYSF
RPS27A LAMA3 LAMA4 LAMA5 F5 ABHD14B BST1 SERPING1 SERPINA1 SERPINA7 TSPAN1 TSPAN6 TSPAN4 TSPAN8 THBS4 THBS2 THBS1 AP1G1 AP1G2 HSP90AA1 RAB37 RAB35 RAB34 RAB32 RAB31
RAB38 RAB3D RAB3B PDCD6IP HSPA6 HSPA4 HSPA8 LIFR GC TTR RPN1 NOSTRIN GCA PROZ NUTF2 CYLC1 SDCBP2 SNAPIN VASN KIF5B MASP2 VDAC1 NEDD4 TMPRSS2 ANO6
HIP1R MELTF SLC1A5 SLC2A5 SLC2A4 SLC2A1 CEACAM1 CEACAM5 CEACAM8 ADD2 KRT84 DPP4 DPP7 GOT2 GOT1 AMY1A AMY1B CNP RHCG ACTA2 HRNR MGAM TPT1 MYH9 CC2D1A
CAPN7 CAPN5 CAPN1 TKFC MAN1C1 GM2A GPX3 NTS HPS4 HPS1 YIPF5 SPTAN1 BGN MYO5C MYO5A PLG ALDOA ALDOC ALDOB GIPC1 CD2AP IGKV3-20 ATRN SELP FBL
ITGA1 ITGA3 UFSP1 INKA1 ITGAL ABAT ZNF114 B3GAT3 UPK1A UPK1B PTPN13 HLA-DQB1 HLA-DQB3 HLA-DQB2 MYDGF CHMP3 ENTPD6 LRRC26 MPDU1 GCNT3 LNPEP ATP5F1C NPC1 RAB3GAP1 SLC36A2
BTG2 PSMB9 PSMB8 PSMB7 PSMB6 PSMB5 PSMB4 PSMB3 PSMB1 VPS13D VPS13C BEX5 TMEM163 TMEM168 COL14A1 SELENOF TP53I3 SLC18A3 RAB33B SLC17A6 SLC17A7 CHMP4A CHMP4C COBLL1 PPP3CC
RPL12 MTCH2 SYT2 TIAL1 MARCO MTARC2 ANKFY1 GHITM FKBP1A ANKRD19P EPB41L2 PCNA HAGH RPL13AP3 CDC37 MPHOSPH8 MGP ABI1 KRT34 ADCY1 SLC22A2 ACACA MRGPRF BPNT1 CLMP
MTM1 SERPINB5 SERPINB4 ASXL1 HDDC2 HLA-B HLA-A HLA-G HLA-F EEF1AKMT1 RAB6A NAPEPLD NAT8 C19orf18 COX5A COX5B TMEM256 TMEM254 SLC35F6 TRMT112 TSPAN15 TYR PDXK PDXP SLK
RAPGEF3 POC1B SNRPD3 SNRPD2 PLOD3 NKX6-1 KCTD12 TUBA1B TUBA1A CHMP6 GPC1 GPC3 GPC4 ALDH3A2 PSMD14 PSMD11 PSMD13 PSMD12 MYLK4 EEF1A1 MNDA CALR SPRR3 PFN2 PPA2
PPA1 PAH DCD THRB DCT ARCN1 RILPL2 LYPD2 CD27 FAT2 FAT1 PSG4 LSM6 GAMT PLCD1 H1-4 H1-5 CKMT1A CKMT1B BLOC1S1 SLC38A1 FBN1 HNRNPA1 IGLL1 FUT2
SCRIB CTSE CTSV GLUL ACOT11 ACOT13 MYO15A NACA PDGFC VAV3 FERMT3 SYNGR2 CRKL UBAC1 FXR2 CHCHD3 RPL7A HNMT DEFA5 NRP1 SPHKAP KIFC3 HS6ST2 PLPBP FCRL4
PDCD1LG2 CHST14 RFNG SCNN1B SCNN1A RUSC2 RUSC1 NAA50 TPPP3 PI3 AMN ARL1 ARL3 ARL2 ARL6 RRM1 TH TXNL1 IGKV3-15 SLC17A8 BBOX1 SLC4A4 SLC4A1 MXRA5 IGSF8
MOB1A MOB1B ITGB4 ITGB7 ITGB6 ITGB8 FGR EXT2 MAOB MESP2 SNCAIP HNRNPL ABCB6 CD58 LRP6 ANTXR1 MAP4 PLEKHF2 EPHA10 HLA-DQA1 HLA-DQA2 MSR1 MSRA PDHB TEKTL1
AARS1 FSHB SIRPA TRAPPC4 GLTP GATD1 MUC7 ASTL RELT COPS8 COPS6 IGF2 IGF1 CXADR DYNLL1 CARHSP1 DNASE1L1 SFRP1 EPCAM KLK12 KLK13 KLK14 PLLP LRRK2 PLA1A
SNCG TWSG1 CALB1 TUT4 PTGR1 PTGR2 DSP SCARF1 DOCK2 LIN7A LIN7C RPL37A AP2B1 PCDH15 PVR SH3GLB1 MYADM TEKT3 SNED1 KRT6B IL18 EFHD1 AEBP1 MS4A1 VWA2
NIT2 NIT1 MAPK3 MAPK1 CUZD1 ANP32E ANP32B MUC19 MUC13 ZNF420 CCDC180 NEDD8 RAB5A RAB29 PNPO RPS26 RPS25 RPS20 RPS28 RPS29 CHMP1A MIEN1 ENTPD5 ENTPD1 KIF3B
KIF3A SUCNR1 FAM209A CNTLN TMSB4X CCDC25 UBE2G1 WDR1 ATP6V1E1 CYS1 PARD3 MRAS RFC1 ACADSB PFKP PFKM PFKL SSR4 APOC2 APOC1 DOCK10 ARPC5L NIPBL CKAP4 BCL2L2
ITSN2 NEGR1 TREH NPHS1 ARG1 TMED4 TMED3 HNRNPC HNRNPD SLC6A13 CD53 SLC11A1 CD5L GART GARS1 ATAD2 TCIRG1 SCN11A FAM20A FAM20C EEA1 CHID1 AHCTF1 SH3BGRL SERINC5
SERINC1 SERINC2 ST6GAL1 FBP2 LAIR1 SCRN2 TMEM205 SLC6A17 ELAPOR1 TAC3 HPD ADAM8 RPL4 RPL5 RPL3 SLC32A1 ITM2C RPL7 APAF1 BPIFB1 CAMK2D CAMK2G CAMK2A CAMK2B VPS29
RARS1 PTGES3 F11 LCN1 BPI DNAJC14 DNAJC13 DNAJC11 EDF1 DUOX2 ECH1 HOGA1 SMIM24 OR11L1 RHOT2 NOX3 CNKSR2 TBC1D15 PF4 CACTIN HSPA13 SCFD1 NR2C2AP KIF9 ICAM3
CLRN3 PALM VNN1 CEP250 PRSS1 PRSS3 AQP6 AQP7 AQP5 RACK1 DARS1 GLRX3 S100A10 S100A13 S100A14 S100A16 TCTN3 SERPINB13 SERPINB12 UBL3 STK10 STK11 HCRT SV2A SV2C
SV2B KCNMA1 HEATR5B SIT1 PLCG2 PSMD8 PSMD7 PSMD6 PSMD1 PSMD3 PSMD2 NACA3P SPIRE1 SPIRE2 SPATA31H1 CST4 CST5 PLA2R1 CSTA CRNN TOMM40 TM7SF3 EXTL2 MAN1A2 HDAC11
CTLA4 PIK3IP1 SYN1 UBE2L3 TGFA SLC13A2 SLC13A3 BTN2A2 BTN2A1 PLAT PMM2 GRIN1 XPC PHLDA3 MGRN1 DPT SYPL1 APP IGFBP3 CLIC6 CLIC4 CLIC5 CLIC3 AP2A2 VIL1
HILPDA OLR1 ARHGAP23 GALK1 AKR1B10 PKD2 PKD1 CCL28 H3-3B H3-3A CUX2 RAP1B RAP1A LDLR TFG RND3 ATP6V0A4 ATP6V0A2 GAL3ST4 MARCKS TMEM109 KRT5 MOGS INSR SPTBN5
SPTBN1 CRABP2 RREB1 DUSP23 DUSP26 APOM APBA1 MAGEF1 UNC93B1 STAB1 STAB2 ECE1 PITPNA PITPNB JMJD8 APPL1 APPL2 SVIP ZNHIT6 ZP3 ZP2 ESAM ERMN ATP5PD ATP5PO
CLPS CPD CPZ KRT17 KRT16 KRT15 KRT14 KRT12 KRT19 KRT18 PKLR TM9SF2 ACAA2 GRIA3 CMTM6 NDUFA13 GNG5 GNG2 FUZ LY75 CYBB CYBA CTNS ROR2 KPNA4
KPNA3 B4GALT3 B4GALT5 FCN2 MTCL2 TMEM187 PSMA3 PDCD5 PDCD2 ARFGEF2 PRNP TMEM59 MGST3 GMDS LSR MCF2 PIP4K2C CZIB CALML3 CALML5 AGRP ACSM1 TRIM23 KMO MYL12B
MYL12A ECM1 ABHD6 TWF2 MAPK14 FZD2 FZD4 FZD5 ASH1L RPS18P12 PICK1 PPCS TBC1D21 SLC27A2 AK2 AK1 TBCA ITLN1 SKP1 H3C2 H3C3 H3C1 H3C7 H3C8 H3C4
H3C6 H3C12 H3C10 H3C11 SEC11A ABCA12 COCH CDH2 UFM1 FBLL1 TIMP3 TIMP2 DDX5 SLC7A8 HLA-C SLC7A5 HLA-E FNDC11 PLOD2 PLOD1 ALDH6A1 TYK2 TST MST1 EPDR1
FUT6 FUT3 FUT8 ATP5MF PEX11B PAFAH1B1 PAFAH1B3 PAFAH1B2 BLVRB BLVRA F13A1 GLRX SHMT2 JUP CTNND1 PIN4 ANXA8L1 NBR1 IGSF11 CDC42SE2 FLG2 CLCA4 NOS3 H3-4 ASL
ATP6V0B ATP6V0C COL5A3 LAMP5 COL5A1 DUT ALDH2 UQCR10 PARP4 SULT1C2 EPN3 CD82 CD84 GALNT16 GALNT15 KIRREL1 PPL PRXL2B LAT2 PTBP1 MYG1 RBKS NCAM1 REEP2 REEP5
ARL6IP5 PDGFA PDGFB PDGFD DLG1 FHIT SZT2 SAR1A SAR1B HLA-DMA IL10RB DNAJB4 ATP6V0D2 RRAS2 PTPN6 PSMA4 PSMA5 SYNRG OSTF1 CCNY NCKAP1 PM20D1 AP4M1 SDHB DLG4
LHB AHSA1 GSTO2 FRMPD1 GEMIN4 TGM1 TGM3 EIF3H EIF3I EIF3K EIF3B EIF3E SDSL DNAJB9 DNAJB1 RNF149 SLC22A5 PADI1 PADI2 ATP6V1C2 ATP6V1C1 INPP5A GUCA2A ANXA9 MEST
PFAS RPL35A VPS35 ANGPTL1 TCN2 SCLT1 BANF1 HYOU1 ERAP1 WNT9A ADGRV1 UCHL1 UCHL3 RARRES2 RARRES1 LANCL1 WNT5B WNT5A TRMT10A SGIP1 POLG CREB5 LPO LPL GALNT2
NLRP4 CD101 KIF1B C5orf46 LOXL4 CACNG8 CACNG3 SLC25A25 SNX12 ICAM2 CTDSPL GPD1 PSAT1 KHK PLS1 CLASP1 SSPN SLIT2 MYRIP PDE8A TMEM52B PRDX4 PRDX3 MMRN1 CD33
CD36 CD37 ACADM GALE GALC GALM CSNK2B CD22 CALHM5 FXYD2 FXYD3 RBP5 RHOC RHOB RHOA OGFOD3 NRSN2 GRM5 HSPE1 CTTN EIF2S1 EIF2S3 EFR3A GK GPT
DHRS4 DHRS2 ECHS1 PVALB CYSRT1 SCIN TMED10 MARVELD3 MARVELD2 PRSS23 LXN RRM2B WAS LCK RNASE3 RNASE7 RNASE6 FGF9 SDC1 SDC4 XYLB RPL31 TXNDC16 TECTA ALDH8A1
VEGFC VEGFB RHEB EXOC3 CLCF1 ZNF763 ABCC1 BOLA2 NDUFB9 NDUFB4 NDUFB3 NDUFB1 PHB1 FNBP1L EPHB1 ANG RYR2 SH3GL3 SH3GL2 KPLCE UGGT1 GAREM2 GPA33 LYPLA2 CYBRD1
P4HB CAB39L POFUT4 GAD2 DNHD1 SLC22A6 EVPL GEN1 ABCA2 ABCA1 RPH3A PRR27 CLVS2 IGLC2 GMPPB PALS2 MYLK VPS50 CRYAA PLXNA1 MAP2K1 MINK1 ACY3 SNF8 WIZ
CACYBP PRPS2 LUZP6 C6orf120 SPN GOLIM4 SDK1 THSD4 DPYSL2 TMC6 TMC8 HLA-DPA1 ITGB1BP1 CLEC14A DNAJA2 DNAJA1 UTRN MYO1G MYO1E MYO1B BCR LGALS9 LGALS8 LGALS7 TAX1BP3
BMP3 CHD2 CYRIB ADH6 PMVK DBNL PHPT1 CYSTM1 SLC37A2 MMP24 GINM1 HLA-DRB3 HLA-DRB1 HLA-DRB4 HLA-DRB5 TBC1D4 KRT78 DDX23 PARD6B MTNAP1 SPEN GNAZ GET3 NCCRP1 H2BC18
H2BC21 SLC44A1 C1S HBM MUC21 XPNPEP3 NAPG LGR6 IGFBP6 S100A4 S100A7 S100A6 GNG10 SEC24A SEC24B RUVBL1 RUVBL2 DYNC2H1 NUDCD2 NUDT14 STX2 STX7 RPS3A GNPTG KIF27
SMURF1 CCDC30 NECAP2 COPG1 PDZK1 IVL NEB PFDN2 TAF1B ERLIN2 PLP2 MDM2 SYNGR3 CRP CRK CR2 AOX1 C1QB ERP44 MTAP FTCD SPP2 RAB26 CD74 NQO1
LEFTY2 SHISA5 ALCAM TPM4 TPM3 ETFA ETFB TPMT TOR1B SLC3A1 FSCN1 ZSCAN23 HPGD RPL26L1 RPL34 RPL30 PLPP3 SDF4 TNFRSF8 SAMM50 INS GFPT1 ECHDC1 RPL23A BSG
PLSCR4 NCKAP1L CNFN EEF1E1 CA2 ROBO2 TRPV6 IARS1 DCTD SLCO4C1 ALDH16A1 NAA16 UBE2K UBE2M COXFA4 CRIM1 SLC26A11 FMN2 SPRR1B SLC5A12 H2BC5 H2BC6 H2BC7 H2BC8 H2BC4
H2BC13 H2BC14 H2BC15 H2BC9 H2BC10 TNFAIP3 CSE1L MARCKSL1 RFTN1 ARHGEF12 H3C13 H3C14 H3C15 SLC39A5 TRIM72 TMEM63A ACTBL2 CAD ARSD ARSL ARSF CA6 UFC1 FBLN7 ALYREF
LYNX1 TGFB1 TGFB2 TGFB3 VAMP1 VAMP5 VAMP7 VAMP8 SLC23A1 HSPH1 FBXO2 SNTB2 MID2 PLXNB2 SLC20A2 NAGK MFAP4 HBS1L GYPA TNFSF13 TNFSF12 TNFSF10 CCT8 CCT7 CCT5
ASPA CMBL C1GALT1C1 CTNNB1 ATP1B3 SNX3 SNX2 GRIA2 GRIA1 SLC30A8 SLC30A7 SLC30A3 SCNN1G EML5 HLA-DPB1 CNN2 IGKV3D-15 EIF5A SH3BGRL2 EFNA1 ZNF711 STAU1 COL8A1 CBLC DPYS
CD300A C6orf58 NUDT9 NUDT1 NUDT3 NUDT5 RPLP2 RPLP1 RPLP0 CFAP20 SLC16A1 TTN SLC15A2 SLC22A13 DDR2 DDR1 DSG2 DSG3 GHRL ATP5MK RAP2C RAP2A HADHB PSMC6 RIPOR1
PHB2 NME3 TIAM2 AIF1L TPST2 SQSTM1 IFT25 CYP4A11 NRAS DRC9 SIRPB1 STRIP1 LASP1 SCARB1 RRAS NCF1C UPB1 PKD1L3 SRP14 NCF2 NCF1 NCF4 BOLA2B GLYAT ACVR1B
PDLIM2 ZDHHC1 CAPNS1 DYNC2I1 GPR155 PPFIA2 SLC25A3 RTN4 HGS RTN3 HGF HUWE1 PKP1 TMT1A EYS MBLAC2 PLXDC2 RAB19 RAB18 RAB1B TINAGL1 SEC23A URM1 PON3 GFRA4
GFRA1 EHD2 UGT1A9 UGT1A6 CD163 RIDA ADIPOQ C1orf116 CRB3 ENOPH1 FGL1 CXXC4 CROCC SCGB3A1 SCGB3A2 ERV3-1 TXNDC8 CD209 CD207 PPBP PCYOX1 HAVCR2 ARPC1A CCN5 TRIM36
PPIL1 KALRN MOCS2 CD276 ERG28 CD19 DDB1 FCGR1BP FCGR1A IMPA1 METRNL SLC46A3 AGMAT STING1 ALOX12 LMAN1 RPS15A IFITM3 ADGRE5 HPCAL1 PI16 A4GALT SLC26A6 SLC26A9 CLTRN
SCG5 SCG3 GIP COLEC12 IMPDH2 ADAMTS3 RP1L1 CDH6 NPAP1 TSLIG1 SLC5A1 SLC5A2 SLC5A9 CUL4B EQTN FMNL1 SEPTIN7 SEPTIN2 YES1 RENBP KDELR2 ST14 ST13 PLEC MYO7B
CSRP1 ATP6V1D ATP6V1F ATP6V1H RAP1GDS1 MVK ALK SUCLA2 LILRA5 P3H1 IAH1 CYB5R3 CYB5R1 TGFBR3 TGOLN2 INHBC CFAP70 OSBPL1A CRTC2 MALL MAL2 CD7 PCOLCE2 RYR1 GOLGA7
ENPP6 ENPP4 ENPP3 TRAP1 SLC6A19 UPK3B H1-8 PLEKHG5 SERPINH1 RNF11 CAMK4 HIBCH TMPRSS11B TMPRSS11D COX4I1 ATP6V0E1 ATP6V0E2 UQCRC2 GGCT GJA1 CFHR1 TARS1 TUFM PSMA6 CPPED1
NDRG1 NDRG2 NDRG3 SRSF7 SRSF1 SRSF2 CISD1 SRC PLAUR NTRK1 PUDP DNAJC7 SORT1 CDK5RAP2 BAX SRP9P1 NUCLEOLIN ACR MEP1A ATP5MG NCSTN ANGPT1 HAAO TAOK1 SLC22A12
SLC22A11 ARHGDIG ARHGDIB CES3 MDP1 FAM3B SSC4D AHNAK VPS41 BLMH KLK1 CD300E BPIFA2 AAK1 SNRPN SNRPB SNRPE ZDHHC15 ZDHHC13 PRKAG1 PTER HINT1 HINT3 PCDHGA10 CTBS
LIPA CD300LG ARFGAP1 COX7A2 RAB4B ATP6AP1 ACOT7 ACOT2 RBBP9 GABRB2 RNASE4 MLLT3 GNAI3 GNAI1 POMC GDA RPS13 RPS11 RPS10 RPS17 RPS16 RPS14 RPS19 RPS18 PTPRF
PTPRC PTPRA PTPRO IFT20 EIF4A1 PWWP3B LTBP4 LTBP3 MBD5 CLDN2 CLDN3 CLDN5 VEGFD LGALS7B IRF6 SNX29 DDX19B NRF1 BID ACMSD RAB15 NXPE4 HPRT1 ISOC1 WASL
DSG1 AKR1D1 BICD1 BBS1 AGA CTH ARF4 PRADC1 RAB11FIP2 RAB11FIP5 CD48 CD47 CD46 CD40 KCNG2 SUB1 NUBP1 SCN10A FCGR2A OLA1 CUL3 FCER2 ANXA13 CD79B SLPI
GFUS APMAP PTP4A1 PTP4A2 PA2G4 FAM234A TOR3A UACA ACP5 NPNT HLA-DRA MIR1244-1 TACSTD2 STXBP4 CDK1 PRKCI PRKCH PRKCA PRKCB PRKCD PRKCZ RPL14 RPL15 RPL11 SYK
PDZK1IP1 FAM162A FAM171A1 SAT2 AKR1E2 NSF GPR180 GSTCD PI4K2A NHLRC3 BRSK1 TLR9 PLEKHA7 UBXN6 PLEKHA1 ECI1 SSBP1 POGLUT1 MYH13 MYH14 PGC GHRHR CEMIP2 TSPO SLAMF6
SLAMF1 IGKV1D-16 SLC9A1 PLCB1 TMEM38A FAS OAF CFTR SEMA3B SEMA3G ZNF253 DERA C1QTNF9 C1QTNF3 C1QTNF5 HEBP1 HEBP2 OPCML BPHL LSP1 A2ML1 MARS1 SPARCL1 GNPDA1 RASAL3
SLC12A9 ATP5PB DVL1 PSME1 NAIP EXOC3L1 CLSTN1 CLSTN3 CDSN S100P CASP14 CACNG2 ATP2B1 CACNG4 AASDHPPT SORL1 DMKN GSTK1 SERBP1 CYB5A PCK2 PCK1 ZMPSTE24 ELOB ST3GAL1
ST3GAL4 PPM1L KPRP CS SEPTIN11 AP3B2 CD320 PPP1CB PPP1CA SRP9 NUCB2 SRPRA PPP2CA PPP2CB ARPC5 ITPR1 IL1RN PGRMC1 PCDH11X PTRHD1 TRIP10 NTPCR PACSIN2 COPA COPE
PM20D2 MFRP THSD7A PRKRIP1 DAD1 GDF2 ABCB11 MINDY1 PCSK1N PCDHGC3 SRGAP3 SRGAP2 DLK2 SMC2 ARL8B ARL8A GYG1 CSF1 CDC42BPA CDC42BPB COASY IQGAP2 TUBA4A FIBP CARMIL1
CLVS1 KIFAP3 SYT13 SYT11 ATP6V1G1 LAMTOR1 LAMTOR2 LAMTOR3 MVB12B DDX3X GPX1 SLC22A8 PILRA HSPA12A SNUPN FH LAMA2 F3 F8 DYNLRB2 TEX264 C1QC C1QA PKHD1 VSIG4
CSK CD70 SH3BP4 UGT2B7 BST2 TNIK OCLN HIKESHI SCAMP2 SCAMP3 TSPAN3 ZNF445 DSTN GOLM1 SCP2 RAB3C ARMC9 ARMC3 HSPA2 HSPA5 HSPA9 HNRNPDL SFT2D2 TMEM192 SHROOM2
MIOX UXS1 GCG RPS4X DLST PAXX VASP LYPLAL1 SLC25A1 SLC25A5 TPRG1L IGKV4-1 RPS7 RPS5 RPS3 RPS2 VDAC3 VDAC2 RPS9 RPS8 RPSA RPL28 RPL24 RPL27 RPL26
RPL23 RPL22 ACYP1 ACSL4 NEBL AP1AR DECR1 TFF2 TFF3 ABCC11 COMMD1 COMMD7 ANO1 C1QTNF9B RGMA F11R GPRASP3 GRID1 SLC1A4 SLC1A1 SLC2A3 JADE2 SRGN KRT86 STX12
STX17 DPP6 NDUFB10 MNMIP1 STMN1 BCAM DUSP3 RBL2 TMEM106B TMEM106A SEMA4C SUMO3 HTRA1 MGAT4A RSU1 ADGRG2 MYH3 CADM4 CADM1 SCEL APLP2 GK2 DIP2B AHCYL1 STUB1
CAPN2 PRRC2A CLDN11 PHIP POLG2 FKBP4 FKBP5 FKBP2 NFASC IGH GPX2 GPX4 BEND7 NTM TUBGCP6 MCFD2 YIPF1 YIPF3 YIPF2 EIF4E EFNB1 PI4KA OXSR1 SND1 RPL10A
MYO5B GBP6 OTOF PTH1R DDC APH1B MT3 SUCLG1 HAO2 GIPC2 SH3KBP1 PCSK5 ATP7A NLGN3 MAP1LC3B2 MARCHF11 CHIC1 IBSP ACSBG1 SVOP ECRG4 SPRED2 DENND1C DENND1B VTI1A
VTI1B TECPR1 RABAC1 ENTPD7 ENTPD4 IRGM BCL2L1 TBC1D17 AP3M1 AP3M2 DAPK2 ULK2 ZNRF1 FYCO1 SYPL2 RND2 RINL HTR2A TM9SF1 PLA2G4D CLK3 ARL14 USO1 TBC1D25 NSG2
CIMAP3 LRIG3 INPP5B GRIP1 SAYSD1 SNX15 SNX19 HAX1 NPC1L1 AP3S2 AXIN2 AXIN1 TSSK1B TRAF7 ACRBP TP53INP1 TP53INP2 SPAG8 WHAMM GABARAP SPACA4 SCAP NRXN1 NPTX1 BMP5
CORO7 CBY2 TMEM35A TMEM74 RGL4 C9orf72 SGK3 WLS SNX1 SNX7 ARHGAP30 KCNJ4 MARCHF3 MFF ZDHHC8 TIRAP ATG9A ATG9B VEZT ADA VIPAS39 N4BP3 TEPSIN SCGN KDELR1
AGTRAP SEC23IP GGNBP2 DNM1L CAMKV CADPS MAP1LC3A MAP1LC3C MAP1LC3B SNX22 SNX21 SNX24 BICD2 MTMR2 STXBP5 TLR1 TLR6 GABARAPL1 GABARAPL3 GABARAPL2 CEP131 WIPF1 AP3B1 SOCS1 CDC50A
PACSIN1 SYT12 AIMP1 SCAMP5 SCAMP1 SYNPR AHNAK2 COA8 ARC CADPS2 VPS13A ZPBP IFT88 SYT8 SYT9 SYT3 SYT5 SYT6 PCSK9 PCSK4 CRCP POMT1 TRIM9 SIPA1 SKIL
CHIC2 NTF3 PATE4 ALS2CL CAPZA3 IL1B CRHR1 DRD4 DRD2 DRD3 TBXA2R ATP6V1E2 BECN1 ITSN1 SLC47A1 ERMAP AMOTL1 AMOTL2 DLL1 RESP18 ULK1 STK16 CTNNA1 SYN2 STON2
RGS19 LRPAP1 KCNK9 BIN1 PRF1 CAV3 ZP1 SLC40A1 DOC2A DOC2B PLA2G4F SYCN DYNLT4 SUN1 CACFD1 PIK3C2B FSTL3 CLCA1 EPN2 SYTL4 PTPN1 SLC34A1 PLA2G1B EPS15 PSEN1
SERHL2 NCK1 NCK2 FNDC3A SPACA1 STK31 BDNF SYNGR1 SPHK1 CLCN7 BMP7 BMP6 BMP1 PIKFYVE AVP GRIN2B GRIN2A LMBRD1 CDK16 OXT LGI3 NECAP1 UVRAG ATP8B3 ASPSCR1
PKN1 TSSK2 ZPBP2 GNAT3 CTTNBP2 SENP2 F7 SFTPC TRPV4 LIM2 CHGA CHGB PRL DLD BGLAP MTTP FFAR4 ATG14 OPRD1 PACS1 EBAG9 AMBRA1 SLIRP SPESP1 RAB12
SEC23B GAL EHD3 RCBTB2 BTK VANGL2 NPPC TRH BMF SCG2 EGFR ADAMTS1 SLC5A6 SEPTIN6 MYO7A CD93 PIGT FABP9 AKAP3 PCLO ERBB2 IZUMO1 LRBA CAPN11 TEX101
ARAP1 KIT PIK3C3 CATSPER4 CATSPER3 UQCC1 MIB1 PRSS12 HAP1 RPH3AL SH3TC2 SNCA SLC9A6 GKN1 NPFF PTPRN2 GLIPR1L1 PLD4 TRIP11 MPDZ PDPK1 SYT10 SYT17 MAP6D1 TMEM190
GCK IFNGR1 ANO5 SLC2A8 IQUB STX1A STMN2 KCNQ1 PLN ZG16 AVPR1A YIPF6 USP8
